hyperosmotic response (GO:0006972)
Caenorhabditis elegans, WormEnrichr library GO Biological Process AutoRIF

Set type: genes linked to the term through PubMed papers that mention both

Genes (11):
hmit-1.3, lin-42, skn-1, osm-9, tax-4, sta-2, hmit-1.1, age-1, elt-3, hmit-1.2, osm-11
